microRNA set: TNF signaling pathway
Species: Rattus norvegicus
Database: miEAA, KEGG mature

microRNAs (21):
- rno-miR-125a-5p
- rno-miR-130b-3p
- rno-miR-132-3p
- rno-miR-146a-5p
- rno-miR-181a-5p
- rno-miR-190a-5p
- rno-miR-199a-5p
- rno-miR-203a-3p
- rno-miR-21-5p
- rno-miR-221-5p
- rno-miR-24-3p
- rno-miR-27b-3p
- rno-miR-290
- rno-miR-29a-3p
- rno-miR-30c-1-3p
- rno-miR-338-3p
- rno-miR-350
- rno-miR-384-5p
- rno-miR-652-3p
- rno-miR-664-3p
- rno-miR-9a-5p
